Organism: Mus musculus
Source: miEAA, miRTarBase mature

microRNAs (1):
- mmu-miR-324-3p

microRNA set: Zfp592
